oviduct (part 2 of 3)
Sus scrofa, TISSUES (Jensen lab), experiments channel; confidence from 1 to 5

Either of a pair of slender ducts through which ova pass from the ovaries to the uterus in the female reproductive system of humans and higher mammals.

Identifier: BTO:0000980
Parent terms: is a internal female genital organ
Aspect: BrendaTissueOBO

Genes annotated directly: confidence 0, Array, continued:
TATDN3, CA9, ADPRM, CUL4B, CNNM4, UXT, CPEB1, LPCAT1, IQSEC2, PRKRA, TRIM21, CLEC7A, DDX56, LOC100124654, FOXF2, TMEM26, MYRIP, LOC100513868, RTCA, CLASRP, NKX2-1, CARS2, IQSEC3, A0A286ZW56_PIG, SLC35B1,
C6H19orf33, BCL7A, SFXN4, EGLN2, PEF1, APOBEC1, SRCIN1, MRC1, IKBKG, LIG1, RPP25L, TNC, PIH1D2, OCIAD2, PIDD1, PRF1, SDAD1, NPR2, PRAP1, RPL27, FCGR2B, LOC100516084, CADPS, JAG2, DYNLT3,
ART1, ZNF346, PDGFRL, FRMD1, SLTM, ARHGEF19, CCDC181, ADCY3, ZMAT3, SMAD6, STRA6, MRAS, ZNF165, LOC100510975, FHL3, SEZ6L, CYP11A1, SEC31B, METAP1D, LAGE3, CNOT6, CD200, ABAT, BST1, RNF214,
FAM229B, CTRL, VLDLR, ABHD17C, TSEN2, F1RI37_PIG, MTMR14, HPN, CCDC9, N4BP3, ECD, CEBPA, MRPL12, PHETA1, NCKAP5, ABCB1, SYT11, A0A5G2QKY7_PIG, LOC100737060, BAALC, FGR, CD248, DHRS4, ARID4A, SYN2,
CPXM1, HAMP, F1S975_PIG, USP13, RTRAF, GPR173, CRY1, CTSS, IFT81, CCN4, IL12A, CYSRT1, GFRA4, ALOX5AP, DEFB1, PRR19, PLA2G3, GPX7, TESK2, TRIM47, MGAM2, NR5A2, ALDH1L2, RPRML, PRKAR1B,
STX1A, DDX60, C3orf67, HOXB5, C11orf88, IKBKE, MRPL43, ATXN7L2, CNIH3, QRFP, CLCN6, SHPRH, FASTKD3, TBXAS1, FOXB1, TTC1, SNX33, SLC45A3, RBM4B, SLC39A1, POLL, WDR3, RPRD1A, TRAPPC12, TRIM13,
SLCO1A2, CRTC3, RARG, PCED1A, ATP1B2, LOXL2, SYNDIG1L, RANGRF, NEU1, CFB, ETV3, I3LM43_PIG, RCC1L, LSAMP, LCN6, STING1, RHOD, DPP4, ST6GALNAC4, SLC1A1, UNKL, ODR4, FAS, UNG, LHX2,
CISH, ADAT2, FXYD3, DMRTB1, BCKDHB, FHIP2B, TPBG, PLXDC1, CLIP3, PAQR5, AMOTL2, MID1IP1, AMDHD2, TIMELESS, DOCK5, HLX, DLC1, PLPP6, HYKK, DCBLD1, LEMD2, MYD88, SLC35E2, STUB1, LOC100738412,
MCRIP2, GPR19, PRIM2, SMARCE1, NXPE3, C6H1orf174, DOLK, DOLPP1, INSYN2A, CASP10, MGAT3, SIPA1L2, GCNT1, CNPY3, ssc-miR-28-5p, SAMD5, LRRC45, MEPCE, COMMD8, DPF2, I3LFU3_PIG, LOC110258087, ANKS6, BPIFC, HLF,
C1orf74, JAK2, MIR615, TGS1, EIF4E2, MRM1, CYP2B6B, PREX2, HS6ST3, LRRK2, DNM3, GRIN2A, ELAC2, INPP5K, HSD17B1, ADRA1B, PLIN3, SLC9A9, LMO3, EVC, KRT39, RHBDD3, RIMKLA, FAM234A, PHKB,
ACOT6, GPC4, ANKRD33B, SHROOM3, MNDA, LDLRAD2, RPAP1, CRTAC1, GAA, CIT, ADAP1, RHBDF2, PLCD4, TFE3, MAFF, VIPAS39, NDUFB6, PRDM5, CENPE, ATP8B2, AGT, ADRA2A, JMJD6, SLCO2A1, GPR52,
PBDC1, HERC6, PIEZO2, BRPF3, PLEKHB1, SLC25A32, TRIM41, DHRS1, PHF10, SLC2A7, CKS2, XKR4, BBS10, PEX2, KIF2C, CEP170B, EPN3, TRAF2, CHST11, BFSP1, PNO1, PLA2R1, CYTH4, TAPT1, FMO5,
PGD, PSMB9, PITX3, PCDH19, GPRIN1, TLL1, SLC28A1, LZTR1, LOC100154182, VPS4A, MPC2, NCKAP5L, LOC100153719, GARNL3, CCDC121, C1QL3, K7GRN6_PIG, STXBP5, SP7, CERT1, ADAM19, NEK6, SPG21, SNAP91, LNPK,
BLOC1S5, KPNA5, SCAF1, NRIP2, MOCS1, GAS7, UBXN11, UGGT2, YKT6, DYNC1I2, EFS, SIGLEC5, OAS1, NFATC2IP, GFM1, RBPMS, AP4S1, MID2, MYBBP1A, TBC1D15, KCNC3, STX3, FUOM, ATP6V1G2, CLDN8,
F1SUX2_PIG, CUL5, SLC9A7, TGFBR3, MRPS25, TMEM109, AGTRAP, APOM, CPSF2

Genes annotated directly: confidence 2, Array (1056):
A0A287B6B5_PIG, A0A287BDP1_PIG, A0A5G2QCF0_PIG, ABCB7, ABCE1, ABHD16A, ABHD2, ABLIM1, ABRAXAS2, ACO2, ACOX1, ACSM3, ACSS3, ACTA2, ACTG1, ACTN4, ACTR10, ACTR1A, ACTR1B, ACTR2, ACTR3, ACY1, ADAMTS6, ADD3, ADGB,
ADGRE5, ADNP, AGFG1, AGPAT1, AGPS, AIMP1, AKAP13, AKR1A1, ALG11, ALG8, ALMS1, ANAPC1, ANG, ANK2, ANKIB1, ANKRD17, ANKRD6, ANTXR1, ANTXR2, ANXA11, ANXA5, AP1G1, AP3M1, APEX1, APLP2,
APOBEC4, AR, ARCN1, ARF1, ARFGAP3, ARFGEF2, ARHGAP35, ARHGAP5, ARHGEF9, ARID2, ARL6IP1, ARL6IP6, ARMC3, ARPC1A, ARPC2, ARRDC4, ARVCF, ATAD1, ATAT1, ATF4, ATF6, ATF6B, ATF7IP, ATG4A, ATN1,
ATOSA, ATP11B, ATP1B1, ATP1B3, ATP2B1, ATP5F1A, ATP5F1B, ATP5IF1, ATP5MC1, ATP5MC2, ATP5PB, ATP6V0E1, ATP6V1A, ATP6V1B1, ATP8, ATP9B, ATRX, ATXN1, ATXN2, ATXN3, B2M, B3GNT4, B4GALT1, BAIAP2L1, BAZ2B,
BBOF1, BBX, BCAS1, BCL7C, BCLAF1, BHLHE41, BIRC6, BMPR1A, BMPR2, BNC2, BNIP3L, BRAF, BRCA1, BRD2, BSCL2, BSG, BUB3, BZW1, C16orf72, C5H22orf23, C5orf51, C8orf37, C9orf116, C9orf135, CABCOCO1,
CACHD1, CACUL1, CALCOCO2, CAP1, CAPN2, CAPSL, CAPZB, CAV1, CBX3, CC2D2A, CCAR1, CCDC146, CCDC162P, CCDC17, CCDC170, CCDC186, CCDC190, CCDC25, CCDC39, CCDC6, CCNA1, CCNB1, CCND2, CCNG1, CCNI,
CCNL2, CCNT2, CCSER2, CCT2, CCT3, CCT4, CCT6A, CD164, CD2AP, CD47, CD9, CDC20B, CDC27, CDC42, CDC45, CDC73, CDH13, CDHR3, CDIPT, CDK4, CELSR1, CEP126, CEP41, CEP43, CEP95,
CES3, CFAP144, CFAP299, CFAP300, CFAP44, CFAP52, CFAP65, CFAP70, CFAP91, CFI, CFLAR, CHIC2, CHMP4A, CHP1, CIMIP1, CLCN3, CLDN4, CLDND1, CLINT1, CLOCK, CLTC, CLU, CNGB1, CNIH4, CNN3,
CNOT1, CNOT6L, CNOT8, CNTLN, COL1A2, COL3A1, COL5A1, COL6A2, COPA, COPG1, COPG2, COPS3, COX6A1, COX7A2L, CPD, CPNE1, CPNE3, CPSF3, CPSF6, CRIM1, CRYM, CSDE1, CSNK2A1, CSNK2A2, CSRP2,
CTNNB1, CTSC, CUL1, CUL3, CYB561, CYB5B, DAB2, DAD1, DAW1, DAZAP2, DBNDD2, DCAF7, DCN, DCTN4, DDOST, DDX17, DDX6, DEGS1, DEUP1, DGCR2, DHRS3, DIMT1, DIXDC1, DKC1, DLG5,
DNAAF11, DNAH10, DNAH12, DNAH9, DNAI1, DNAI2, DNAI3, DNAJA1, DNAJA2, DNAJA4, DNAJC10, DNALI1, DOCK9, DPCD, DPEP2, DPM1, DPY30, DPYSL2, DRC11, DRC2, DRC5, DRC7, DROSHA, DSG2, DTNA,
DUSP18, DYNC2H1, DYNLL1, DYNLRB1, DYNLT1, DYRK1A, DZANK1, ECE2, ECPAS, ECT2L, EEF1B2, EEIG2, EFCAB12, EFCAB6, EFHC1, EFTUD2, EHF, EIF2A, EIF3H, EIF3K, EIF3L, EIF4A1, EIF4A2, EIF4E, EIF4E3,
EIF4EBP2, EIF4G1, EIF4G3, EIF5, EIF5A, EIF6, ELOVL5, EMC4, EMCN, ENAH, ENPP2, ENPP4, ENTPD5, EPB41, EPB41L4B, EPHA4, EPHX1, EPRS1, ERBB4, ERCC3, ERGIC2, ERLIN2, ERP44, ESD, ETV6,
EWSR1, EXOC1, EXOC2, EXOC4, EXOSC7, EXPH5, EZR, F11R, F1RSY2_PIG, F1S0K0_PIG, F1S1H9_PIG, F1S4M2_PIG, F1SAZ0_PIG, F1ST22_PIG, FAM171A1, FAM216B, FAM81A, FANK1, FBLN1, FBN1, FBXL20, FBXL3, FBXO21, FCGRT, FDFT1,
FEM1B, FERMT2, FGFR2, FHAD1, FHL1, FLNB, FLOT1, FMOD, FN1, FOLR2, FOXJ1, FOXK2, FOXN3, FOXO3, FRS2, FRY, FRYL, FTL, FUBP1, FUS, FXR1, FXYD6, FYCO1, FYN, G3BP1,
GAB1, GABARAP, GALK2, GANAB, GDI2, GET4, GFPT1, GGN, GHITM, GJA1, GLG1, GLIS3, GLT8D1, GLTP, GMFB, GNA13, GNAI2, GNG2, GOLGA7, GOLM1, GOLPH3L, GOSR1, GOT2, GPAT4, GPBP1,
GPCPD1, GRK3, GSC2, GSK3B, GSR, GTF2A2, GTF2I, GUCY1B1, H1-3, H2AC21, H2AZ1, H3-3A, HACD2, HACD3, HADH, HDAC1, HECTD1, HIF1A, HMBOX1, HMGCS1, HMGN4, HNRNPA2B1, HNRNPC, HNRNPDL, HNRNPK,
HNRNPL, HNRNPUL1, HOOK3, HPSE, HSP90AA1, HSP90B1, HSPA5, HSPD1, HSPH1, HTRA1, HUWE1, IDE, IDH2, IDS, IFIT5, IFNGR1, IFT122, IFT172, IFT46, IFT52, IFT88, IGBP1, IGF1, IGF1R, IGFBP5,
IKZF2, IL1R1, ILRUN, IPO5, IQGAP1, IQUB, ISG12(A), IST1, ITGA6, ITM2C, ITPA, ITPR2, JMJD1C, JOSD1, JPT2, JUP, KARS1, KCMF1, KCNRG, KDM2A, KIDINS220, KIF27, KIF2A, KIF5B, KIRREL1,
KIT, KLF5, KLHL28, KMT2A, KMT2E, KPNB1, KREMEN1, KRT8, KRTCAP2, LAMC1, LAMTOR5, LANCL2, LAPTM4A, LAPTM4B, LARP1, LCLAT1, LDB1, LDHB, LENG8, LGALS3, LGALS8, LGALS9, LGMN, LIPA, LMBRD2,
LOC100127131, LOC100152536, LOC100154071, LOC100158121-2, LOC100515348, LOC100517166, LOC100519675, LOC100524999, LOC100621389-5, LOC100624648, LOC100624650, LOC100737113, LOC100737768, LOC100739719, LOC102164863, LOC102165761, LPCAT3, LRATD2, LRBA, LRRC18, LRRC28, LRRC46, LTA4H, LTBP1, LUZP1,
LY6G5B, LZTFL1, MAB21L3, MACF1, MAGED1, MAGI3, MAGT1, MAK, MAL2, MAN1A2, MAOA, MAP1B, MAP4K3, MAPK1, MAPK10, MAPK1IP1L, MAPKBP1, MAPRE1, MAX, MBNL1, MBNL3, MCCC2, MCL1, MCM2, MDH1,
MDH2, MDM2, MEA1, MEAF6, MECOM, MED13, MED13L, MED28, MED6, MET, METAP2, MICU2, MIR328, MKLN1, MLEC, MLLT10, MLXIP, MMADHC, MMP2, MOB1B, MORF4L1, MORF4L2, MORN2, MPPED2, MPZL1,
MRPL17, MRPS10, MRPS21, MRTFB, MSI2, MSL3, MSMO1, MSN, MTCL2, MTDH, MUC4, MYB, MYH11, MYL12A, MYO1D, MYOF, NAA25, NACA, NARS1, NBR1, NCK2, NCOA1, NCOA3, NCOA6, ND3,
ND4L, NDFIP2, NDUFB8, NDUFS4, NDUFV2, NDUFV3, NEK10, NEK4, NEK5, NELFCD, NEO1, NF1, NFE2L1, NFE2L2, NFIB, NHSL1, NID1, NIPSNAP3A, NISCH, NME7, NMNAT2, NNAT, NOP58, NOTCH2, NR2F2,
NRAS, NRP1, NSD3, NSUN7, NT5C2, NUCKS1, NUDT4, NUFIP2, OAS2, ODAD2, ODF2, OGA, OSBPL3, OVGP1, OXA1L, P4HA1, PABPC1, PABPN1, PAK2, PAN3, PAPOLA, PBX1, PBX2, PCBP1, PCBP2,
PCK1, PCLAF, PCM1, PCMTD1, PCNA, PCNX4, PCSK6, PDCD6IP, PDE4D, PDHA1, PDIA3, PDIA4, PDIA6, PECR, PEPD, PERP, PFN2, PGK1, PGM5, PGRMC2, PHF20L1, PHIP, PIAS1, PICALM, PIGP,
PIGU, PIK3C2A, PIK3C3, PIK3R1, PITPNB, PKIG, PKN2, PLAT, PLCB4, PLD3, PLK4, PLOD2, PLP2, PLPP1, PLPP3, PLS3, PNISR, PNRC1, PNRC2, POC1B, PODXL, POLDIP3, POLR2F, POU2F1, PPA1,
PPIA, PPIB, PPIL6, PPM1A, PPP1CB, PPP1CC, PPP1R12A, PPP1R2, PPP1R9A, PPP2CB, PPP2R1A, PPP3CA, PPP3CB, PPP4R2, PPP4R3B, PPT2, PRDM2, PRKAR1A, PRKAR2A, PRKCG, PRKCI, PRMT5, PRP4K, PRPF8, PRRC2A,
PRRC2C, PRRG1, PSAP, PSAT1, PSENEN, PSMA4, PSMB1, PSMB4, PSMB6, PSME3, PTBP3, PTEN, PTP4A1, PTPN13, PTPRS, PUM1, PWWP3B, QDPR, QKI, R3HDM2, RAB10, RAB11FIP2, RAB14, RAB2A, RAB36,
RAB5A, RACK1, RAD23B, RAE1, RALBP1, RALGAPA1, RALGAPB, RAN, RANBP1, RANBP9, RAPH1, RB1CC1, RBBP7, RBM39, RBM47, RC3H1, RCC2, RDX, REEP3, REV3L, RFX3, RFX7, RGS22, RHBDD2, RIBC2,
RMND5A, RNF10, RNF4, RNPS1, ROPN1L, RPL12, RPL19, RPL34, RPL36AL, RPL5, RPL6, RPN1, RPRD2, RPS12, RPS18, RPS24, RPS5, RPS6, RPS9, RPSA, RRAGA, RTF1, RTL6, RTN3, RYK,
S100A11, SAP18, SARAF, SAT1, SAXO2, SCARA3, SCARB1, SCARB2, SCD5, SCML1, SDC2, SDC4, SDCBP, SDHA, SEC31A, SEC62, SEL1L, SELENOF, SELENOP, SEPTIN7, SERBP1, SERINC1, SERP1, SETBP1, SF3A1,
SF3A3, SF3B1, SF3B3, SFT2D1, SGPL1, SH3BGRL2, SH3PXD2B, SHOC2, SKP2, SLA-11, SLA-2, SLA-6, SLA-DMA, SLA-DQA, SLA-DRB1, SLAIN2, SLC25A5, SLC30A6, SLC30A9, SLC31A1, SLC34A2, SLC3A2, SLC44A1, SLC44A4, SLC4A4,
SLC6A8, SLCO3A1, SLK, SMAD4, SMARCA5, SMC3, SMIM11, SNTN, SNU13, SOD1, SORBS2, SORT1, SP1, SP3, SPACA9, SPAG1, SPAG16, SPAG6, SPARCL1, SPATA17, SPATS2L, SPCS2, SPINT2, SPON1, SPP1,
SPRY1, SPTLC2, SQLE, SREBF2, SRF, SRI, SRPK1, SRPRA, SRRM2, SRSF1, SRSF2, SRSF3, SRSF7, SSB, SSBP4, ssc-miR-150, ssc-miR-181d-5p, ssc-miR-202-5p, ssc-miR-499-5p, ST13, ST6GALNAC2, STAM2, STAT1, STAT3, STAU2,
STIL, STOX2, STRN, STT3A, STT3B, STX16-NPEPL1, STX17, SUMO2, SUPT20H, SURF4, SUZ12, SYAP1, SYNCRIP, SYNE1, SYNJ2BP, SYPL1, TAB2, TACSTD2, TAF1, TAF2, TAF9B, TAGLN2, TAOK1, TARBP1, TAX1BP1,
TBCD, TBL1XR1, TC2N, TCF7L2, TCN2, TCP1, TCTN1, TDG, TEAD1, TENT5A, TET2, TFG, TGFBR2, THOC2, THRAP3, TIMP2, TIMP3, TJP1, TLK1, TM9SF2, TM9SF3, TM9SF4, TMED10, TMED2, TMEM231,
TMEM248, TMEM45A, TMEM59, TMEM67, TMEM9B, TMSB10, TMSB4X, TMX4, TNFRSF1B, TNKS, TNKS2, TNRC6A, TOMM22, TOP2A, TP23, TP53BP1, TP53INP1, TPCN1, TPD52, TPI1, TPM1, TPR, TRA2B, TRAM1, TRAPPC6B,
TRIM8, TRIOBP, TRIP12, TRPC1, TRRAP, TSC22D1, TSC22D3, TSN, TSPAN3, TSPYL1, TTC21A, TTLL10, TUBB, TUBG2, TUSC3, TUT4, TXN, TXNDC12, TXNDC15, TXNIP, UBA1, UBAP2, UBAP2L, UBB, UBE2J1,
UBE2K, UBE2L3, UBE2U, UBE4A, UBLCP1, UBN2, UBR4, UCHL5, UQCRC2, USP24, USP3, USP7, USP9X, UTRN, VAPB, VCL, VCP, VEZF1, VMA21, VPS26A, VPS29, VPS36, WBP1L, WDR19, WDR35,
WDR38, WDR49, WDR82, WNT2B, WSB1, WT1, XPC, XPO1, YAP1, YEATS2, YIPF3, YPEL5, YWHAH, YWHAQ, YWHAZ, ZBBX, ZBTB17, ZBTB20, ZBTB44, ZBTB7C, ZC3HAV1, ZDHHC6, ZFP36L1, ZFPM2, ZMAT2,
ZMYM3, ZMYND10, ZMYND8, ZNF207, ZNF652, ZNF664

Genes annotated directly: confidence 1, Array (4389):
DEPDC5, ADGRA2, ATPAF2, ATP10B, COX5A, PTPN1, MSH2, MOK, ACVR2B, POPDC1, TOM1L1, MYH1, SSBP1, HBB, PPP1R10, RNF26, RHOT1, ADD1, SMC1A, POLR2C, DELE1, TFAM, ZFP36L2, DCAF12, MAP3K12,
SCLY, SETD1B, BTG3, TBC1D30, C8orf82, SALL2, SRSF4, EFL1, CEBPZ, GGPS1, HHATL, OSBPL6, DTNB, PSMD1, ATG13, RANGAP1, EIF3A, KRTCAP3, CDAN1, CSTF1, TBC1D5, CEP128, PTPN14, TUBB4A, CTSO,
CDH11, AAMP, GRIFIN, MORN4, IRAG1, SLC10A3, SLC39A7, ING4, GOLGA1, ORC4, BLOC1S2, AAR2, WNK3, HEY2, ARK2C, CPPED1, PINX1, TBL2, CHRNA3, PHACTR2, UPF3B, SLC38A12, C14H12orf43, RABEP1, ACAT1,
C7orf25, ASB13, PADI2, C5orf24, CACNB3, SYNE4, NOL12, ICA1, CERKL, ZCCHC17, SGO2, SLC38A9, CRYZL1, ARHGEF26, SMARCD1, DRC10, KIAA1671, MBOAT7, NRARP, CAMSAP1, OTUD4, CNNM3, SCYL2, C12orf49, CNOT3,
RCN2, COX4I1, FHIP2A, CALD1, NME1, ST8SIA1, PIP4K2A, POLR3A, GALM, LOC102158693, AP2A1, ATF2, AURKA, NMT2, NME5, ZFHX3, MLF2, KAT2A, COL18A1, MAK16, TMEM255A, GABBR2, GNB2, TSTD1, PRKAB1,
ZCCHC24, CTRC, PPP4R3A, STK3, C12orf29, MEGF6, MEX3C, PIK3R5, SRGAP2, TBC1D22B, DHX15, CDKN1A, PTAR1, KIF6, GRIN2C, MTIF2, EYA3, NOL6, CDH2, CRYZ, KCNK1, BLTP3A, DOCK7, PWWP3A, DUSP12,
RBBP6, CEP164, NSF, KCNMA1, MCM3, SLC30A1, STXBP1, KCNQ4, ZNF280C, SNX19, RGS5, SPICE1, CFH, ENDOD1, CNOT4, ECHDC1, PSEN1, FAM13A, PSMD7, LRCH1, TM2D2, COQ5, TNFRSF12A, HSPG2, ATP2C2,
GALNT7, VAPA, DESI2, NLK, MTMR11, SQOR, RPP38, DDX47, ANKFY1, STRADB, LTBP2, TERF2, NPAS2, RNF19A, CPVL, ALG6, ZBTB41, APPL2, COMMD4, PDE6D, TNS1, TRMT13, GATC, NEK1, KAT6A,
VPS13B, TBCK, PTGES3, TMC4, ALPK1, REPS2, RNF40, PGAP1, COX7A2, UNC13D, ERGIC1, MRPL39, SLC25A12, GSPT2, NGEF, MIR7-2, SLC2A10, PSMF1, STEAP4, GRHL2, PRKCH, THOC7, AUP1, PIM2, DNAJC3,
LOC100157987, POLR3K, UFD1, SFRP2, MANF, TRUB1, H2AC12, ZNF644, WASHC4, LOC102161654, ATP6AP2, NR2C1, TGFBRAP1, LOC100515554, NPEPL1, GOLGB1, SLC35G1, BTBD9, PARP8, PCOLCE, COX7C, SLC35B3, CPLX1, FNDC1, HIVEP1,
MICU1, NCS1, SAMD15, GRSF1, NCKAP1, NMD3, PTPN21, ZBTB6, ZBTB39, FAM221B, BCLAF3, ACADSB, TMCC1, TCTN2, SCMH1, APBB2, SLC50A1, TRIM44, EIF3J, SRP72, TMED4, SRSF11, MYEF2, IFIT2, F1RXG7_PIG,
CMIP, TMEM185A, DTL, BYSL, CNIH1, SRRT, UBE3C, AUTS2, HSPB8, NSUN2, BAIAP2L2, HNF4A, CD99L2, TATDN2, BECN1, CD63, PRKAB2, CRYGN, DMXL2, HACE1, MORN5, SACK1A, ZBTB33, A0A287AX26_PIG, QTMAN,
ITPK1, RPS25, HOXC4, CDC42EP3, ZFP64, TCAF1, CCN2, ITGA1, IGSF9, RALGPS2, SLC2A3, PSMB3, ANK3, RPL7, APPBP2, DICER1, RNF125, MIR27A, MCU, MGP, SNAI2, UBL7, ZMPSTE24, DECR2, CYP2J34,
BBC3, DDX21, WWC1, ABI3BP, NKRF, DIP2B, VANGL2, ITGA9, BCR, RPS6KC1, HAS1, MIR383, AP3M2, ACBD3, PARN, RPL10A, TADA2A, ARID1B, ZFYVE21, RACGAP1, ZSCAN29, MNAT1, CLDN10, AMD1, EPB41L1,
SLIT3, LOC100512195, MRPL52, UXS1, PAPOLG, FBXW11, SRSF6, RFWD3, ATG7, PAFAH2, CASD1, MSH4, NDUFAB1, RPP40, ARL6, SMAP2, PHC3, NAPA, IQSEC1, MROH1, CMBL, TLR2, MOV10, SMARCB1, RMDN1,
ANKRD16, PLEK2, CITED2, XRN1, NECAP2, OAT, STON2, FKBP4, PLXNB1, SMC4, DBT, SCCPDH, MRPL49, NSL1, JAG1, EPB41L2, VPS52, NXN, PLOD1, KCTD12, PACSIN2, ERP29, AP2M1, SLC25A44, DNAJB5,
ARF6, BCL6, CHST2, ZZZ3, FLRT3, ASIC1, HYCC2, RFC5, AP2B1, AHI1, RCBTB2, ARAF, EMP3, HDGFL3, CPEB2, TDP2, NFXL1, MYC, CENPV, BMP5, NCAM1, CYB5A, DCDC2, PCYOX1, PFKP,
PAX2, WTAP, HDAC7, QSOX1, TRDMT1, LIMCH1, FAM161B, FBXL4, ALDH1A2, ZBTB22, DYNLL2, PLEKHA8, THRB, CHM, UBXN1, SHISA5, CTTNBP2NL, CENPI, AHCYL1, ENOX2, MIR1224, PRKD3, PPARD, NR2C2, MIF,
SEC22A, TRAF3IP2, PANK2, DAAM1, CCNG2, DNAJB11, SLC25A17, PARM1, PPM1E, MIPEP, CLEC16A, SLC22A23, NCOA4, SLC12A6, ILDR1, COX5B, SLC30A3, CRKL, MST1R, PCDH17, CHD8, SEC23IP, DNAJC21, PI4K2A, SUDS3,
RUNX3, ANKRD44, I3LKY7_PIG, AGA, SETX, CAMKK2, PUS7, SVIL, CENPK, FAM234B, SERPINB5, RPL14, CRAT, CHEK1, EDNRB, ACTN1, ERI3, USF3, TRIM24, RNF217, LOC110257935, BDP1, VWA3A, GLUD1, FUNDC1,
LRP10, ICMT, SZT2, NFASC, TMEM87A, RAI2, PYGL, PPP2R2C, BMS1, TUT7, MAVS, MYH14, SLC10A7, DRP2, FAM89A, MIEN1, SET, BRD3, ZNF703, IFT27, MGMT, ZBTB38, LGI1, ZSCAN26, GDF9,
DOK5, RUVBL2, KLHL22, PLS1, ACO1, SCAF8, MIR23B, RRAGC, CFAP36, NREP, SPCS3, NFS1, POMT2, TEX264, FILIP1, PDGFD, SULF2, DENND4C, TIPIN, PDS5B, ZMYM4, GLUL, CELA1, ZDHHC9, EXO1,
TBC1D22A, ABCC1, PAFAH1B2, PITPNM3, ANO10, PLXNA4, NRDC, MAPK6, FOXN4, RIC3, COG5, RPS2, VPS54, FBXO32, EIF2B3, APMAP, LRRC43, ROR1, C1orf198, AATF, PHF2, FUT8, DPP9, NAMPT, TMEM128,
INHA, I3LLG5_PIG, PCSK5, RNF13, ATP6V1B2, BACC1, FARSB, ANKLE2, FOXO1, MRPL45, RABIF, DECR1, CEP89, CFP, IFRD1, IL13RA1, HELLS, CYFIP2, UFL1, IRAK4, MRPS6, LYAR, EPHX2, NONO, PLEKHM1,
ANKRD52, ADGRA3, REXO2, NACC1, PTDSS1, LCORL, IFT56, HAUS6, RUNX1T1, TSC22D2, MAT2B, SLC7A8, SETD2, SMIM15, CDK8, HSF2, SMNDC1, SZRD1, PDE5A, CEBPD, KDELR3, ARMCX2, CD55, INPP4A, USP54,
SMPD1, GBF1, F1RNZ2_PIG, PREX1, RUVBL1, HNRNPAB, CHD7, PEX19, CDCA7L, PAFAH1B3, ARHGEF2, SERPINB1, ANAPC2, PAICS, PHF11, C1QTNF1, NABP1, SNAPC1, PTPRA, IBTK, CDK12, ATP5PO, KMT5A, C20orf194, PLCB1,
CLPB, GPHN, SLC37A1, REPIN1, TM2D3, ZNF70, GLB1L2, NHLRC2, TP53BP2, TMED8, TBC1D9, HCN3, PDCL, EI24, THG1L, ZNF740, AUH, BACH2, CARMIL1, CXorf38, SAMD4B, RBM8A, KCNG2, ARMC9, TLN2,
FUCA1, LRIG3, SMS, MEGF9, TULP3, FZD3, MIR210, CCNY, ZNF770, MRPS24, UBE2N, WWP2, RNFT2, PFKFB2, RNF38, TRAPPC2L, SPATA6, GTF2E2, TIMCC, IPO11, SYNGAP1, DDHD1, SMAP1, TET1, SNAP29,
DR1, MANEA, SBNO2, SPRED2, ANAPC5, MDM4, UBXN10, APOO, CDC25B, SLC9A1, PLPP4, GLIS2, KIF3B, SCAMP3, SMTNL2, ZBTB7A, RPS7, MAGI1, CEP78, ANXA4, CCDC97, ABHD4, GP1BB, PIGT, ssc-miR-199b-5p,
ITGB1, EPCAM, DHX35, DLD, PRMT2, ZNF146, TBC1D13, SCML2, LRRC1, FRRS1, PMPCB, HEATR1, ELMO2, CDK5RAP2, IKZF3, SLC17A1, CROT, CCN5, ATIC, NEK7, BICD2, STAT5B, EDEM3, MARF1, FAM117A,
PEAK1, STX2, OFD1, ENPP1, ADIPOR2, NCOA5, HOXA5, TRPM6, NUS1, NTN1, CDC42BPA, VEZT, CDK9, AAGAB, ODF2L, VHL, TXNDC11, USO1, LRRN4, SDE2, TTLL5, COL22A1, PLEKHA1, UQCRFS1, POSTN,
RELCH, MPDZ, BOD1L1, TAOK3, RUFY3, BCAS3, SUSD3, ROCK1, RUBCN, PCIF1, DDX28, FICD, LRRC2, CSDC2, TACC1, DDR2, TOX3, CLUH, ANXA6, CIBAR1, C1QL4, GALNT1, ARSB, SLC38A5, ATF3,
MAP3K1, EXOSC8, SEC63, ANKRD27, USP15, FADS6, ATAD2B, MARVELD3, SESTD1, VTA1, KANSL3, GNL2, SPOP, CMTM6, TBC1D2B, ZC3H13, RGS6, WWTR1, AOPEP, ADAM28, TMBIM4, FERMT1, R3HDM1, NPC2, LMLN,
TPPP, KLHDC10, RNF41, LHFPL4, PTPRU, ARHGAP28, EFNB2, PFKFB3, PRMT9, L3MBTL2, NCAPD3, COQ10B, IP6K1, PALS2, EMC1, ZFAND5, ECE1, BRD10, OTULINL, A0A5G2QK97_PIG, ICA1L, MPPE1, CCPG1, ACADVL, GON4L,
HSD11B1L, PSMD8, SNRPA1, ARHGEF3, ASF1A, MDN1, PARP4, E2F5, ACP1, RPA1, CCDC69, PPIG, ATP6V1C1, ABCF3, SREK1IP1, CADM1, GALNT11, FAF1, HEBP1, ZZEF1, SGPP1, CD59, NPPC, FHOD3, HRH4,
KIAA0930, NEDD4L, PON2, ERCC6L2, AP1G2, C1orf112, CUL7, ITPRIP, DENND1B, CFAP69, DISP1, SSH3, PIK3C2B, SPTAN1, TMEM213, TTC9C, PPFIBP1, CCDC74B, AP1B1, DPY19L3, LSMEM2, ALDH9A1, CAPRIN2, BBS4, STK16,
CD2BP2, LOC100521877, GBA1, DNAJC16, CASZ1, TMEM263, BARD1, C5orf15, TTC39C, MAP1LC3B, PLXNC1, KIF17, MED17, SLC16A1, BMP4, IDH3G, NCAPG2, C1orf210, DNMBP, TTYH3, PLA1A, ALDH18A1, ADGRG6, LAS1L, GNAZ,
BCAP31, P4HA2, AKR1B1, NFYC, SPTLC1, AK7, CCDC148, CPSF4, FBXO11, MYNN, ADAM12, CPE, CSTF3, CPXM2, PPIL1, NBEAL2, OGFRL1, GABARAPL2, ACTR8, ATP2A3, ARHGAP12, MAP3K9, TRIM33, ALDH6A1, ZBTB10,
CLIC4, MRPL22, HOXB3, RAB18, SETDB2, PPIH, EMC10, NIPAL1, SUCLA2, PAFAH1B1, PHLDA1, HIP1R, STRIP2, DCP1B, KANK1, MINDY1, STOM, LRRC27, PHF19, MKRN1, KAT8, NUP85, WRAP73, TRIT1, COX15,
PSKH1, NIT1, DYDC2, LRRIQ1, ASH2L, PTPN9, CNNM2, CLN6, DONSON, NLRP12, SUN1, CDK6, BTAF1, HES7, AGER, MAP3K13, EGLN3, SNRPA, RIOK3, ZNF326, ZNF618, TTC29, SHTN1, TM4SF20, ssc-miR-139-5p,
GNPTG, CDKN2AIP, AKTIP, USP19, ZYG11B, OSR2, ACIN1, BEX3, DET1, DIP2C, SLC25A27, NCBP3, KANK4, FAM120C, THUMPD2, HYI, ERCC8, STIP1, KAT14, ACP5, SLC25A11, USP32, TMX3, RAB3D, TM7SF3,
VAC14, SGCD, PDCD11, TNFRSF11A, CRHR1, DCUN1D3, A0A5G2QBT0_PIG, CTSH, TMEM234, GLB1L, MBTPS1, CFAP46, ARL15, GCLM, RXFP1, TRADD, FAM102A, IRAK1BP1, AKAP7, VKORC1, UFM1, SH2B3, SESN1, IMPA1, ARL2BP,
EEF1D, APOA4, POT1, UHMK1, PTPRE, SS18, VPS28, PPP1R12B, BCAT2, KMT2C, FLACC1, ANKFN1, DDX1, NUDT7, PER1, HDAC9, WBP11, L2HGDH, ACE, SETD3, PPP2R5C, LOC110255172, EYA2, GCA, VPS13A,
ZNF143, BANP, LOC100156740, HIVEP2, EDRF1, CALCRL, RCOR1, GPD2, PPM1G, SLC71A1, USP2, GNAI3, SNX2, ODAD4, OR13G1, PABPC4, PIR, ENPP5, AHR, GNG10, K7GSB8_PIG, MYCBP2, PDGFC, ZNF134, NXT2,
DKK2, SAP30L, AGO4, EFCAB11, NR1D2, GFUS, LRRC40, ISLR, TNPO2, TENM3, C19orf54, ATP8B1, ARNT, SMPD2, MOSPD2, GRAMD4, PRSS36, ITGA2, MYO9A, ACOT13, NUCB1, CLHC1, RFC2, MMUT, JMJD8,
RETREG3, SNX30, RPE, EEFSEC, HOXA2, FTSJ1, UBQLN4, ssc-miR-455-3p, DDIT3, XKR6, MTHFD2L, SMARCA1, ARHGAP42, LOC100518170, POLR1D, HUS1, CAVIN3, LHB-2, SULT4A1, CDK16, PANK1, LOC100511937, OBSL1, SLC52A3, ATG3,
SETD7, LPIN3, IFT22, CMAH, SCN9A, LRIG1, CSF3R, PTGR2, FSD1L, LMBRD1, MRPL53, SNRK, POM121C, HEMK1, HEXIM2, NRBF2, GALNT12, CHST3, PRR14L, CENPW, PIK3AP1, ARRB2, ZFC3H1, SLC19A1, KDELR1,
HMGCLL1, GRID2, KLHL18, SELENON, BROX, CDKN2B, DENR, POLB, ROCK2, AASDH, TEAD4, SGSM2, INO80, AAAS, NHS, MACC1, DHFR, NDUFAF1, IMP4, STPG1, PPP2R2A, REXO5, SNX5, STRN4, GFAP,
NBL1, PRRT1, BLTP1, HS6ST2, DNAH1, PI4KB, CCL5, ATXN7, RWDD4, MRPL14, KLF13, TSGA10, RNF170, LOC100517129, GPR180, EDC4, PCGF2, COL15A1, PDPK1, CRAMP1, DYNC1LI2, TMEM254, GGNBP2, KTN1, NOL3,
GNB5, C17H20orf96, UVRAG, NTAQ1, EXOSC9, ADGRD1, TFRC, ZAR1, ACVR1, PBXIP1, GSTM3, QPCT, TAPBPL, CPEB3, KIF11, LYST, RBM18, DOC2A, F8, MIR130B, SERPINF1, PKIA, IRF2, HM13, MIR874,
LNX2, RAB11A, ITGA11, ESYT2, UQCC2, SRPRB, ITIH5, RMI1, PDXK, SUPT5H, RALGPS1, FBXO3, TRAM2, LOC100521688, CRYBB3, HCFC1R1, SLC25A37, STIM2, CSF2RB, RALB, TSC1, TTBK1, CASTOR1, PLPP5, CYTH1,
NOLC1, ZNF329, BRI3BP, MMS22L, ZWILCH, SPRED1, CD1D, CAPN6, CNRIP1, LOC100620521, PLEKHB2, MXI1, IRF6, MARCHF5, WHR1, SNRNP40, ACKR3, RCL1, APLP1, TUBGCP4, TMEM41A, TM4SF1, RSF1, CSPP1, KLHL32,
KATNB1, RHOJ, UGCG, FAM3C, I3LBH4_PIG, ITGA8, LCA5L, TMCC3, LAMA4, VIRMA, UST, SLC29A1, DCAF6, ARFIP1, WDR55, GPX8, TOMM20, GYS1, PANK3, AMOTL1, HCFC2, OIP5, TYSND1, PSIP1, CTDNEP1,
GORASP1, PLA2G7, RHOB, ATE1, PLAGL1, CWF19L1, CREBZF, MAGEB18, KATNA1, UBTF, C2CD5, ELF2, HECTD2, KDM1B, MTUS1, GRAMD1B, MIS18BP1, AK8, UGT1A6, FXYD7, PDAP1, PIP5K1A, COMT, CDK20, DXO,
USP25, IDH3B, SCAMP2, GORASP2, PFN1, MTCH1, WWOX, FAM185A, ABCG2A, NAA10, RBM10, TAF15, SKIC2, EDNRA, ADK, PARP14, ASH1L, ST3GAL3, RTN4R, GIT2, EHD4, PES1, FBXO30, SLC39A9, HSD11B1,
MAPKAPK5, SNX29, SLC28A3, FCN2, SUPT3H, HIC2, AMT, PSMD12, CDK10, ASPNAT, ANP32A, ELF3, SENP5, ABCA5, MTFR1L, ALCAM, RNF146, FBXO7, ZNF142, FAABTP, IREB2, RAB3GAP1, XPNPEP1, DNAJC27, GRAMD1C,
TPP2, DENND1A, MUC1, DSP, ACSF2, MIGA1, C12orf4, SLA-DQB1, NICN1, MATN2, ADSL, MAPK14, EIF2S1, CIB1, FBXO15, SPAG5, HNF1B, MTREX, GALNT2, CYTH2, PPIL4, GYPC, UBE4B, PRKCA, ZNF318,
LDB2, COG6, LOC100737265, VPS72, A2M, VANGL1, LIMS1, FAM174B, CDK19, CDC42EP4, METTL16, PEA15, RAI14, TSPYL2, TNRC6C, TRMT10B, C18orf25, DERL3, ENTREP1, RAB23, TMEM181, KIAA2012, JTB, UFC1, NCAPG,
CA11, BLNK, CASK, EXO5, SMARCC1, EIF5B, SLC25A13, NAPG, LDAH, ENO1, GLYCTK, MYO6, ASXL1, CATSPER2, TRIM23, MBTPS2, LMAN1, SLC35E3, BNIP3, PARP12, TIMM21, GTF2B, COPS8, OGDH, OXCT1,
STAMBP, JHY, PPP1R3C, PUM3, IARS2, CCDC40, SOBP, COPS4, MIR320, DNAJB3, BIN1, RCBTB1, PPID, NID2, PRKAA1, NPTN, DZIP1, SFI1, EDC3, LIN54, ARFGEF1, RYBP, RNF150, GPBP1L1, FGD1,
CCDC47, LSM14A, VARS2, NR2C2AP, ZNF75D, COL11A2, KANSL2, EIF3E, METTL25, LARP4B, SYF2, KDM1A, CNTF, PDLIM5, PPP2R1B, ARL1, FIS1, F1SCQ0_PIG, BACE1, LCA5, CCNC, ADCY6, CREG1, CWF19L2, TSPAN13,
SNX27, CDK2AP1, CZIB, MIR338, COPS7A, SLC25A3, BGN, HCCS, SEC61A2, AVEN, ALG13, TMEM62, TRAK1, ZNF24, COG2, ANKRD10, TTC31, LIMK2, CCDC43, FAM161A, USP45, KCND2, TMEM191C, SASS6, SBNO1,
TRAPPC4, GGH, VSTM4, NDUFB2, AK4, CHD4, CIDEB, N4BP1, A0A286ZS34_PIG, FKBP14, GLYR1, NEK9, SMO, THSD4, FNBP1L, SCAF11, ATP6V0C, FBXO42, K7GNK3_PIG, B3GNT5, SLC9A6, CD109, LUC7L3, CDCP1, A0A5G2QED1_PIG,
PRNP, NDUFA9, CCDC33, MBD2, TOP1, TEKT3, XK, UPK1B, ECHDC2, PIGN, NKD1, IL6ST, SYNPO2, ASB6, SCLT1, KHDRBS3, HIF1AN, PIH1D1, ROMO1, DPP6, WASHC1, RAMP2, GUCY1A1, SHISA9, TTC12,
SEM1, DCTN1, DACT2, ARF5, PLA2G2C, SDC3, TTC28, CLIP1, MEIS2, NEMP2, TMEM39A, IL17F, C1QTNF6, TMX1, FHIP1B, AGL, RRBP1, PLLP, GNL1, TIMP1, NSDHL, GATA6, TSTD2, LOC100515534, PTPRK,
BRK1, SPECC1L, SYNGR1, KAT6B, SOCS7, TTC33, NSFL1C, CCDC60, AURKB, MGST3, FKBP5, JARID2, GRN, FNDC3B, SLC17A5, MTMR2, AIG1, MED15, CNOT9, PDZD8, ASCC2, PIGA, OTULIN, RBM6, C5,
SLC25A43, LMO7, DNAJC14, LRP6, TAL1, PLSCR4, NUP107, TERF2IP, CAPN15, AHCTF1, SCAI, CLPX, TET3, SOCS5, TRA2A, SMPD4, PCCA, FBXO6, SPOPL, NAV3, RIF1, UHRF2, EP400, AIFM2, NEK11
